eggshell
Caenorhabditis elegans, WormBase anatomy annotations

The shell or external calcareous covering of an egg

Identifier: WBbt:0005843
Parent terms: is a extracellular component

Genes expressed here (5):
- cpg-1 (Chondroitin proteoglycan 1): WBPaper00041423; WBPaper00051310
- cpg-2 (Chondroitin proteoglycan-2): WBPaper00041423
- cpl-1 (Cathepsin L-like): WBPaper00005099
- ddo-3 (D-aspartate oxidase 3): WBPaper00055548
- srp-2 (Serpin domain-containing protein): WBPaper00006476
